Organism: Homo sapiens
Source: DisGeNET, curated associations
Class: Disease or Syndrome

Associated genes (44):
- INS (insulin): score 0.59; CTD; 1 papers
- HLA-DRB1 (major histocompatibility complex, class II, DR beta 1): score 0.36; CTD; 1 papers
- IL10 (interleukin 10): score 0.35; CTD; 1 papers
- PTPN22 (protein tyrosine phosphatase non-receptor type 22): score 0.35; CTD; 2 papers
- IL6 (interleukin 6): score 0.33; CTD; 0 papers
- HLA-DQA1 (major histocompatibility complex, class II, DQ alpha 1): score 0.32; CTD; 1 papers
- HLA-DQB1 (major histocompatibility complex, class II, DQ beta 1): score 0.32; CTD; 1 papers
- IFNG (interferon gamma): score 0.32; CTD; 1 papers
- HP (haptoglobin): score 0.31; CTD; 1 papers
- IGF1 (insulin like growth factor 1): score 0.31; CTD; 1 papers
- IL2RA (interleukin 2 receptor subunit alpha): score 0.31; CTD; 4 papers
- ABCC8 (ATP binding cassette subfamily C member 8): score 0.31; CTD; 1 papers
- HNF1A (HNF1 homeobox A): score 0.31; CTD; 0 papers
- SH2B3 (SH2B adaptor protein 3): score 0.31; CTD; 1 papers
- CLEC16A (C-type lectin domain containing 16A): score 0.31; CTD; 2 papers
- CAT (catalase): score 0.30; CTD; 1 papers
- CD69 (CD69 molecule): score 0.30; CTD; 1 papers
- CHRM2 (cholinergic receptor muscarinic 2): score 0.30; CTD; 1 papers
- CP (ceruloplasmin): score 0.30; CTD; 1 papers
- CRP (C-reactive protein): score 0.30; CTD; 1 papers
- CTSH (cathepsin H): score 0.30; CTD; 1 papers
- DDIT3 (DNA damage inducible transcript 3): score 0.30; CTD; 1 papers
- HSD11B2 (hydroxysteroid 11-beta dehydrogenase 2): score 0.30; CTD; 1 papers
- ITPR3 (inositol 1,4,5-trisphosphate receptor type 3): score 0.30; CTD; 0 papers
- KCNJ11 (potassium inwardly rectifying channel subfamily J member 11): score 0.30; CTD; 1 papers
- NOS1 (nitric oxide synthase 1): score 0.30; CTD; 1 papers
- NOS3 (nitric oxide synthase 3): score 0.30; CTD; 1 papers
- PAX4 (paired box 4): score 0.30; CTD; 0 papers
- PRKCQ (protein kinase C theta): score 0.30; CTD; 1 papers
- CCL20 (C-C motif chemokine ligand 20): score 0.30; CTD; 1 papers
- SLC11A1 (solute carrier family 11 member 1): score 0.30; CTD; 1 papers
- STAT3 (signal transducer and activator of transcription 3): score 0.30; CTD; 1 papers
- TNF (tumor necrosis factor): score 0.30; CTD; 1 papers
- TYK2 (tyrosine kinase 2): score 0.30; CTD; 1 papers
- AIFM1 (apoptosis inducing factor mitochondria associated 1): score 0.30; CTD; 1 papers
- FGF21 (fibroblast growth factor 21): score 0.30; CTD; 1 papers
- IL19 (interleukin 19): score 0.30; CTD; 1 papers
- IL20 (interleukin 20): score 0.30; CTD; 1 papers
- SLC29A3 (solute carrier family 29 member 3): score 0.30; CTD; 2 papers
- BACH2 (BACH transcriptional regulator 2): score 0.30; CTD; 1 papers
- C1QTNF6 (C1q and TNF related 6): score 0.30; CTD; 1 papers
- GLIS3 (GLIS family zinc finger 3): score 0.30; CTD; 1 papers
- IL27 (interleukin 27): score 0.30; CTD; 1 papers
- CASP12 (caspase 12 (gene/pseudogene)): score 0.30; CTD; 1 papers

Disease: Diabetes, Autoimmune
UMLS: C0205734
